Organism: Homo sapiens
Source: Gene Ontology annotations
Aspect: biological process
Evidence codes: IDA direct assay; IEA electronic annotation; IGI genetic interaction; IMP mutant phenotype; ISS sequence or structural similarity

Genes annotated directly (16):
- CTNNB1 (catenin beta 1): involved in, IMP PMID:15829978
- DAXX (death domain associated protein): involved in, IDA PMID:18566590
- DCUN1D1 (defective in cullin neddylation 1 domain containing 1): involved in, IMP PMID:23401859
- DNAJB2 (DnaJ heat shock protein family (Hsp40) member B2): involved in, IMP PMID:24023695
- HSP90AA1 (heat shock protein 90 alpha family class A member 1): involved in, IDA (has input SMG5) PMID:16809764; IEA
- HSP90AB1 (heat shock protein 90 alpha family class B member 1): involved in, IDA (has input SMG5) PMID:16809764; IEA
- HSP90AB3P (heat shock protein 90 alpha family class B member 3, pseudogene): involved in, IEA
- HSPA1A (heat shock protein family A (Hsp70) member 1A): involved in, IDA (has input SMG5; part of regulation of protein stability) PMID:16809764
- HSPA1B (heat shock protein family A (Hsp70) member 1B): involved in, IDA (has input SMG5; part of regulation of protein stability) PMID:16809764
- MTBP (MDM2 binding protein): involved in, IEA
- PINK1 (PTEN induced kinase 1): involved in, IDA PMID:19880420; IMP (has input MFN1; part of positive regulation of type 2 mitophagy; has input MFN2; part of positive regulation of type 2 mitophagy) PMID:20871098; IMP (has input PRKN) PMID:23212910
- PRKN (parkin RBR E3 ubiquitin protein ligase): involved in, IMP (has input MFN1; part of positive regulation of type 2 mitophagy; has input MFN2; part of positive regulation of type 2 mitophagy) PMID:20871098; IGI with PINK1 (has input MFN1; has input MFN2; has input TOMM70) PMID:23212910
- SIAH2 (siah E3 ubiquitin protein ligase 2): involved in, IEA
- TGFBR1 (transforming growth factor beta receptor 1): involved in, IDA PMID:18758450
- UBQLN1 (ubiquilin 1): involved in, IDA PMID:12634373
- WASHC1 (WASH complex subunit 1): involved in, ISS

Further genes annotated to more specific terms (153):
ABL1, ADGRB1, AKT1, AMER1, ANGPT1, ARRDC3, ARRDC4, AXIN1, BAG2, BAG5, BCL10, BEX1, BEX2, BEX3, BEX4, BIRC2, BIRC3, BIRC7, BIRC8, BMI1, CAMLG, CAV1, CDC14B, CDC20, CDK1,
CDK5RAP3, CENPS, CENPX, CEP63, CEP78, CHP1, COMMD1, CRY1, CUL3, DDX3X, DERL1, DNAJA1, DNAJA3, DTX3L, FAM107A, FANCI, FANCM, FBXO33, FBXO4, FBXO5, FBXW7, FOXF2, FZR1, GABARAP, GNL3L,
GPS2, GSK3A, GSK3B, GTPBP4, HAMP, HDAC3, HDAC8, HSPA5, HSPBP1, HUWE1, INAVA, IP6K2, ISG15, IVNS1ABP, KCTD10, KDM1A, KLHL40, LAPTM5, LRRK2, MAD2L1, MAD2L2, MAGEA2, MAGEC2, MALT1, MAPK9,
MARCHF6-DT, MARCHF7, MINAR1, MIR101-1, MIR138-1, MTA1, MYCBP2, N4BP1, NDFIP1, NDFIP2, NOD2, NSMCE3, NXN, OGT, PARK7, PARP10, PAXIP1, PDCD6, PEF1, PER2, PHF23, PINX1, PLAA, PPIA, PRICKLE1,
PRKCE, PRKCG, PRMT3, PSMD10, PTPN22, PTTG1IP, RASSF1, RBX1, RIPK2, RPS2, RPS3, SASH1, SENP2, SEPTIN4, SH3RF2, SIRT7, SPHK1, SPOPL, SPRTN, SPRY2, SPSB4, SQSTM1, STK33, STUB1, SVBP,
TAF1, TBC1D7, TCF25, TNFAIP3, TRAF6, TRIB3, TRIM44, TSPO, TSPYL5, TTC36, U2AF2, UBB, UBE2C, UBE2D1, UBE2L3, UBE2N, UBE2S, UBE2V1, UBE2V2, UBE3A, UBXN1, UFL1, USP4, USP44, VPS28,
WFS1, WNK1, XIAP

GO term: regulation of protein ubiquitination
Any process that modulates the frequency, rate or extent of the addition of ubiquitin groups to a protein.
Identifier: GO:0031396
Parent terms: is a regulation of protein modification by small protein conjugation or removal
Regulates: regulates protein ubiquitination
Child terms with annotated genes: negative regulation of protein ubiquitination (68); positive regulation of protein ubiquitination (93); regulation of protein autoubiquitination (6); regulation of protein monoubiquitination (5); regulation of protein polyubiquitination (29)
